Gene list: MP:0001199 thin skin
Species: Mus musculus
Database: Enrichr library MGI Mammalian Phenotype 2017
Set type: genes associated with a phenotype

Genes (33):
Adamts2, Alx4, Arrdc3, B4galt1, Crh, Cyp27b1, Dcn, Eda, Edaradd, Elovl4, Ercc1, Fgf10, Fgf23, Foxn1, Gfra1, Gfra2, Gnrh1, Hr, Krt71, Lef1, Mir205, Morf4l1, Orai1, P3h1, Pdx1,
Ppard, Rad23b, Scg5, Sfn, Slc9a1, Spink1, Stag1, Twist2
